Organism: Homo sapiens
Source: MSigDB 2026.2.Hs, GO biological process

Members (16):
SNAPC1, CC2D1A, ELL3, SNAPC2, CDK7, ICE2, ICE1, MEPCE, ELL2, LARP7, SNAPC5, MYOD1, ZC3H8, ELL, SNAPC4, SNAPC3

Gene list: GOBP_SNRNA_TRANSCRIPTION_BY_RNA_POLYMERASE_II
snRNA transcription by RNA polymerase II
Exact source: GO:0042795
